Organism: Homo sapiens
Source: Harmonizome dataset DisGeNET Gene-Disease Associations
Set type: disease
Association: gene-disease associations curated from genetic association studies
Measurement: genetic association by data aggregation from genome-wide association and other genetic association studies

Genes (33):
- ACTA1 (actin alpha 1, skeletal muscle)
- BIN1 (bridging integrator 1)
- COL2A1 (collagen type II alpha 1 chain)
- ERLIN2 (ER lipid raft associated 2)
- ESCO2 (establishment of sister chromatid cohesion N-acetyltransferase 2)
- FKBP10 (FKBP prolyl isomerase 10)
- HACD1 (3-hydroxyacyl-CoA dehydratase 1)
- HLA-B (major histocompatibility complex, class I, B)
- HSPG2 (heparan sulfate proteoglycan 2)
- ITGA7 (integrin subunit alpha 7)
- KAT6B (lysine acetyltransferase 6B)
- LGI4 (leucine rich repeat LGI family member 4)
- MAP3K20 (mitogen-activated protein kinase kinase kinase 20)
- MAP3K7 (mitogen-activated protein kinase kinase kinase 7)
- MMP2 (matrix metallopeptidase 2)
- MYH3 (myosin heavy chain 3)
- MYL2 (myosin light chain 2)
- NALCN (sodium leak channel, non-selective)
- PIGY (phosphatidylinositol glycan anchor biosynthesis class Y)
- PNPT1 (polyribonucleotide nucleotidyltransferase 1)
- PTH1R (parathyroid hormone 1 receptor)
- RYR1 (ryanodine receptor 1)
- SELENON (selenoprotein N)
- SLC10A7 (solute carrier family 10 member 7)
- SLC26A2 (solute carrier family 26 member 2)
- SLC6A9 (solute carrier family 6 member 9)
- SPEG (striated muscle enriched protein kinase)
- TNNT1 (troponin T1, slow skeletal type)
- TPM2 (tropomyosin 2)
- TPM3 (tropomyosin 3)
- TRPV4 (transient receptor potential cation channel subfamily V member 4)
- TTN (titin)
- ZBTB20 (zinc finger and BTB domain containing 20)

Gene list: Hip Contracture
Permanent fixation of the hip in primary positions, with limited passive or active motion at the hip joint. (Human Phenotype Ontology, HP_0003273)
Link: https://www.disgenet.org/browser/0/1/0/C0019553
